Organism: Homo sapiens
Source: Human Phenotype Ontology gene annotations

Genes with this phenotype in their diseases (1):
- PUF60 (poly(U) binding splicing factor 60): Intellectual disability-cardiac anomalies-short stature-joint laxity syndrome (ORPHA:508498, occasional)

Further genes annotated to more specific terms (233):
LEF1 MBTPS2 PIK3CA CCDC22 CC2D2A ARL13B SHMT2 TCTN3 BBS1 RPS15A WDR19 FLI1 TMEM107 TMEM67 SMOC1 OTUD5 TBX5 RPL31 C2CD3 GJA8 UBE2T ZNF423 RNU4ATAC GLI1 LMBR1
NUP107 LHX4 PRKACA CHN1 KIAA0753 IFT140 ZNF141 POU1F1 RAB23 EXTL3 BLM TSR2 TCTN1 RAB34 VPS35L BMPR1B CEP120 TFAP2B AHI1 HEATR3 RAI1 SUFU CPLANE1 UFD1 CD96
ESCO2 CEP41 FGFR2 ZIC3 CANT1 ACOX1 SETD5 EBP CEP104 SC5D CIBAR1 TMEM218 NPHP1 DYNC2I1 TCTN2 ACTB PIBF1 EVC IFT172 ZRSR2 ARVCF TOPORS DYNC2LI1 ARMC9 RPS10
INPP5E LHX3 TBC1D32 PNPLA6 CPLX1 HEPACAM LEMD3 DVL1 TMEM216 MKKS RPL35A ROR2 CBY1 RPL27 PDE6D FANCC CTBP1 RPS24 PIGG ARL6 RBM10 BBS9 FANCD2 CFAP418 LETM1
PRKACB TMEM138 IFT27 PLAA GDF5 COMT NSD2 MAP3K20 NEK1 RPL11 TMEM231 RPS29 RPL8 TBX1 FANCA TFAP2A BBS12 SMO CHD7 HOXA13 WNT7A MAFB SF3B2 DPYSL5 CHSY1
FANCE ACTG1 GATA1 NAA10 RPGRIP1L FGFRL1 INTU SETBP1 GLI2 SEC24C TGFBR1 TXNDC15 HYLS1 EFNB1 NELFA RPGRIP1 KATNIP IFT80 KIAA0825 RPL9 CDC45 LZTFL1 WHCR TWIST1 FLNA
GP1BB TTC21B GJA5 ZNF699 MAX CCND2 BRPF1 CSPP1 RPL18 RPS20 FAM149B1 WDPCP DYNC2I2 RPS7 SHH HIRA KIF7 PTEN DACT1 JMJD1C SCNM1 CILK1 RPL35 EFTUD2 GJA1
FGF10 GLI3 RPS28 ABCA12 RPS19 DYNLT2B TOGARAM1 RPL5 B9D1 BCOR PROP1 OFD1 FGFR3 IFT74 RREB1 BBS2 WDR35 CCDC28B B9D2 PHF8 RPL26 SH2B1 PIK3R2 RPS17 TMCO1
AKT3 RPS27 SALL1 PAH DYNC2H1 WNT5A RPS26 PORCN PPP2R3C BHLHA9 TMEM237 DHCR7 GPC3 LBR TBX3 GPC4 KIAA0586 DDX59 MEGF8 HESX1 ADA2 HOXD13 ALX3 EVC2 ARL3
FLVCR1 CEP290 MKS1 WASHC5 GeneID:105804841 CTNNB1 RPL15 SALL4

Phenotype: Duplication of phalanx of hand
This term applies if one or more of the phalanges of the hand are either partially duplicated, depending on severity leading to a broad or bifid appearance of the phalanges, or completely duplicated.
Identifier: HP:0009997
Synonyms: Duplication of finger bones
Parent terms: is a Duplication of hand bones; is a Abnormal finger phalanx morphology
Child terms with annotated genes: Hand polydactyly (183); Duplication of the distal phalanx of hand (14); Duplication of thumb phalanx (62); Complete duplication of phalanx of hand (14); Partial duplication of the phalanx of hand (45); Duplication of the proximal phalanx of hand (2); Duplication of the middle phalanx of hand (2)
